Relations of Homo sapiens ZCCHC7 in curated interaction databases, through Pathway Commons

ZCCHC7 interacts with CARD9 (IntAct/BioGRID) [PMID 25416956]; CCDC137 (BioGRID) [PMID 33961781]; CPNE2 (BioGRID) [PMID 33961781]; CREBBP (BioGRID) [PMID 28680062]; DCAF4 (BioGRID) [PMID 37689310]; DDA1 (BioGRID) [PMID 37689310]; DGCR8 (IntAct/BioGRID) [PMID 28514442]; EIF2S2 (BioGRID) [PMID 26186194]; ELAVL1 (BioGRID) [PMID 19322201]; GIPC2 (IntAct/BioGRID) [PMID 32296183]; H1-6 (IntAct/BioGRID) [PMID 28514442, 33961781]; H4C1 (BioGRID) [PMID 30804502]; H4C11 (BioGRID) [PMID 30804502]; H4C12 (BioGRID) [PMID 30804502]; H4C13 (BioGRID) [PMID 30804502]; H4C14 (BioGRID) [PMID 30804502]; H4C15 (BioGRID) [PMID 30804502]; H4C16 (BioGRID) [PMID 30804502]; H4C2 (BioGRID) [PMID 30804502]; H4C3 (BioGRID) [PMID 30804502]; H4C4 (BioGRID) [PMID 30804502]; H4C5 (BioGRID) [PMID 30804502]; H4C6 (BioGRID) [PMID 30804502]; H4C8 (BioGRID) [PMID 30804502]; H4C9 (BioGRID) [PMID 30804502].
ZCCHC7 interacts with HDGFL2 (IntAct/BioGRID) [PMID 26186194, 28514442]; HDLBP (BioGRID) [PMID 26186194]; IFNG (IntAct) [PMID 33179750]; KIF9 (IntAct/BioGRID) [PMID 32296183]; LCE1E (IntAct/BioGRID) [PMID 32296183]; LYN (BioGRID) [PMID 23503679]; MKI67 (IntAct/BioGRID) [PMID 26949251]; MPHOSPH6 (BioGRID) [PMID 33961781]; NEIL1 (BioGRID) [PMID 33961781]; NEK6 (IntAct/BioGRID) [PMID 32296183]; NOL12 (IntAct/BioGRID) [PMID 28514442, 33961781]; NPM1 (IntAct/BioGRID) [PMID 30021884]; NUP43 (BioGRID) [PMID 37689310]; PDLIM7 (IntAct/BioGRID) [PMID 26186194, 28514442]; PHC1 (BioGRID) [PMID 25416956]; PPAN (IntAct/BioGRID) [PMID 28514442, 33961781]; PRKRA (BioGRID) [PMID 33961781]; PUM3 (IntAct/BioGRID) [PMID 28514442, 33961781]; RARA (BioGRID) [PMID 30021884]; RBM4B (BioGRID) [PMID 33961781]; RNF4 (BioGRID) [PMID 29180619]; RPL10A (IntAct/BioGRID) [PMID 26186194, 28514442, 33961781]; RPL11 (BioGRID) [PMID 33961781]; RPL13 (BioGRID) [PMID 33961781]; RPL14 (IntAct/BioGRID) [PMID 26186194, 28514442, 33961781].
ZCCHC7 interacts with RPL28 (IntAct/BioGRID) [PMID 28514442, 33961781]; RPL3 (BioGRID) [PMID 33961781]; RPL36 (BioGRID) [PMID 33961781]; RPL4 (BioGRID) [PMID 33961781]; RPL7A (BioGRID) [PMID 33961781]; RPL8 (BioGRID) [PMID 33961781]; RPLP0 (BioGRID) [PMID 33961781]; SART1 (BioGRID) [PMID 33961781]; SENP5 (IntAct/BioGRID) [PMID 26186194, 28514442]; SNIP1 (BIND/IntAct/HPRD) [PMID 15231748]; SNRNP40 (BioGRID) [PMID 37689310]; SRP14 (BioGRID) [PMID 33961781]; SUMO1 (IntAct/BioGRID) [PMID 16524884, 32296183]; SUMO2 (BioGRID) [PMID 16524884]; TASOR (BioGRID) [PMID 26186194]; TENT4A (BioGRID) [PMID 21878619]; TENT4B (BioGRID) [PMID 21878619]; TRIM41 (IntAct/BioGRID) [PMID 32296183]; UBE2I (IntAct/BioGRID) [PMID 25416956]; ZBTB47 (BioGRID) [PMID 33961781]; ZC3H10 (BioGRID) [PMID 33961781]; ZKSCAN1 (IntAct/BioGRID) [PMID 28514442]; ZNF250 (IntAct/BioGRID) [PMID 32296183]; ZNF467 (BioGRID) [PMID 33961781]; ZNHIT6 (BioGRID) [PMID 26186194].
ZCCHC7 is in a complex with MTREX (IntAct) [PMID 14681455, 21855801]; TENT4A (IntAct) [PMID 14681455, 21855801]; TENT4B (IntAct) [PMID 14681455, 21855801].